Organism: Danio rerio
Source: ZFIN single-gene phenotypes, by affected structure or process
Aspect: zebrafish anatomy

Genes whose perturbation gives this phenotype (1):
- trpm7 (transient receptor potential cation channel, subfamily M, member 7): (ossified) trpm7<j124e1/j124e1> ZDB-PUB-050413-15

Phenotype: ceratobranchial 3 bone
Ceratobranchial bone that is bilaterally paired and articulates laterally with epibranchial 3 cartilage or bone and medially with the cartilage between the basibranchials. Gill rakers are present on the anterior and posterior margins.
Identifier: ZFA:0001241
Parent terms: is a ceratobranchial bone; part of pharyngeal arch 5 skeleton
